Disease: visceral heterotaxy 6
Species: Danio rerio
Database: Alliance of Genome Resources disease annotations
Description: A visceral heterotaxy that is has material basis in homozygous mutation in the CCDC11 gene (CFAP53) on chromosome 18q21.
Identifier: DOID:0051020
Synonyms: HTX6; Visceral Heterotaxy 6, Autosomal
Parent terms: is a autosomal recessive disease; is a Visceroatrial Heterotaxy, Autosomal Recessive
Evidence codes: IEA electronic annotation

Associated genes (1):
- cfap53 (cilia and flagella associated protein 53): implicated via orthology, IEA based on CFAP53 (Hsa)
